Organism: Macaca mulatta
Source: Gene Ontology annotations
Aspect: biological process
Evidence codes: IEA electronic annotation

Genes annotated directly (3):
- NOTCH1 (notch receptor 1): involved in, IEA
- SOX11 (SRY-box transcription factor 11): involved in, IEA
- HES1 (hes family bHLH transcription factor 1): involved in, IEA

GO term: negative regulation of glial cell proliferation
Any process that stops or decreases the rate or extent of glial cell proliferation.
Identifier: GO:0060253
Parent terms: is a negative regulation of cell population proliferation; is a negative regulation of gliogenesis; is a regulation of glial cell proliferation
Regulates: negatively regulates glial cell proliferation
